# adult locomotory behavior

Organism: Homo sapiens
Source: Gene Ontology annotations
Aspect: biological process
Evidence codes: IBA biological aspect of ancestor; IEA electronic annotation; IMP mutant phenotype; ISS sequence or structural similarity; TAS traceable author statement

Locomotory behavior in a fully developed and mature organism.

Genes annotated directly (6):
- BTBD9 (BTB domain containing 9): involved in, IBA; IEA
- DMRT3 (doublesex and mab-3 related transcription factor 3): involved in, IBA
- GDNF (glial cell derived neurotrophic factor): involved in, TAS PMID:12358785
- NTF4 (neurotrophin 4): involved in, ISS PMID:10681461
- PAFAH1B1 (platelet activating factor acetylhydrolase 1b regulatory subunit 1): involved in, IMP PMID:9063735
- PUM1 (pumilio RNA binding family member 1): involved in, ISS; IEA

Genes annotated directly: involved in, ISS (5):
APP, DRD4, FOXA2, PRKN, TSC1

Genes annotated directly: involved in, IEA (7):
CXCL12, EN1, INPP5F, SEZ6, SEZ6L, SEZ6L2, TUBA1A

Further genes annotated to more specific terms (4):
- ARRB2 (arrestin beta 2)
- DRD1 (dopamine receptor D1)
- DRD2 (dopamine receptor D2)
- NLGN2 (neuroligin 2)

Identifier: GO:0008344
Synonyms: adult locomotory behaviour
Parent terms: is a locomotory behavior; is a adult behavior
Child terms with annotated genes: adult walking behavior (3); jump response (1)
